Transcription factor: ZNF66 (zinc finger protein 66)
Species: Homo sapiens
Database: ChEA3 tissue library, fibroblast
Content: genes co-expressed with the factor in samples of this tissue

Co-expressed genes (300):
CD3G, CDKL1, CELF5, LMO3, SLC25A48, RPS3AP46, PPIL6, GPR35, EMX2, GCM1, SFI1, USF1, DPP6, RHD, SCUBE1, ALG14, CFAP157, GPLD1, SUZ12P1, DAW1, NIFKP4, CELF4, DOK2, AC091493.1, MTHFD2P1,
SLC26A4, TRIM72, MSX1, MDGA2, OPRK1, ANKRD13D, ZSWIM1, ZNF414, RP11-628J14.1, C16orf54, MS4A2, MPZL3, SERAC1, POU2F3, CTD-2062F14.2, HNF1B, SULT1A1, HMGN1P14, ELAVL3, HINT3, RP11-350G24.2, PGBD4, ZNF333, ZNF578, AMER3,
LRRC37A, PCDH17, FOXB1, RP11-451G4.2, PCDHB1, CNR2, SIX3, STK31, AC083899.1, H2BC26, PPIAL4G, LYPD4, ZNF652, GNPTAB, CCNDBP1, ZNF320, DLX6, HTATSF1P1, EFR3B, ZNF688, RSRC1, ATP8A2, NOVA1, RAB12, AFMID,
CACNA1E, MIR9-1HG, CCNC, MON1B, KXD1, RP11-503N18.5, LTB4R, HIF3A, FAM110D, LLNLF-187D8.1, TNIP3, LGI1, ZNF268, MAPKBP1, ABC7-42418200C9.1, CACNA1A, KCNMB1, ADRB1, AC002429.5, GDPGP1, PCDHGB6, LRRC4C, AC008686.1, MIA2, SRGAP2B,
ZNF285, KB-1980E6.2, PTGIR, FBXL17, RND1, METTL16, IL1RAPL1, FMR1, RREB1, GPATCH2, GRM3, PPIE, SYT12, FBXO48, RP1-34L19.1, UBTFL11, HOOK2, BPNT1, ADNP, GRIA4, U2AF1L4, FAM76A, LILRA5, MARVELD3, PEAK3,
MYH7B, TIPE1, ANKS4B, TRIM41, PIGX, DNASE1, EYA1, HAUS5, PAX6, RND2, AC004386.4, BCDIN3D, PDE11A, SIAE, ITGAX, TIMM50, PPM1N, MS4A10, FGF18, SAMD12, CICP27, RP5-994D16.11, ZNF483, MIGA1, FAR2P1,
EMP2, AC074141.3, CACNA1D, STRIP2, CNKSR2, EMCN, SLITRK4, ERBB3, DCUN1D3, C6orf132, SP110, FOXP2, SLC29A4, ZNF397, ZNF284, SPATA4, FUT2, ICA1L, CCDC170, SHROOM1, ELAPOR1, KCNJ3, ABCD4, SLC16A10, SENP2,
ZNF891, ADAMTS18, FKBP9P1, XKR4, ASGR1, BTBD7P1, TCEANC, SRSF4, HNRNPA1P54, RP11-113I24.1, GPR85, KLHL30, OR8B5P, DCLRE1C, IL5RA, ZC2HC1C, ANO5, USP27X, KCNJ15, RAB2B, RP11-44M6.3, NPAS3, DAAM1, ACSF3, FCGR2A,
ZBTB25, RP5-928E24.4, KIF3B, FGF8, CD226, TNFRSF25, BCL10, VAMP2, DNAJB5P1, PAK5, KLLN, DSTNP1, SHISA9, RSKR, DCP1A, PCDH9, UBTFL9, RIPPLY3, TTC39C, CCR4, KHDRBS2, LANCL3, NUGGC, NOL4, RP11-43P5.1,
STAG2, SKIDA1, BTN3A2, PER2, ARID3A, MOGAT3, RP11-93O17.2, NFATC3, TBR1, ZNF200, MEIOC, PPARA, NOS1AP, TOX4, SDC3, C9orf78, TRIML2, RPS6KA6, ZBTB20, SCLY, ZNF527, SHOX, ADPRHL1, KAT8, ZNG1E,
RAD52, GJD2, LIPH, BROX, SLITRK1, KCNMB4, KIAA1210, CSF2RA, CRB1, PRCP, TMEM41A, RP11-473P24.2, MYOG, CEP152, DR1, ZNF70, FGF12, SAMD3, ETV3, HES7, STARD9, RP11-334E6.2, NEK5, INTS6, GSAP,
SCRG1, ZNF280B, RBFOX3, PPP1R9A, MMACHC, TLCD2, SPATA17, ZDHHC15, IRF4, DCAKD, TRIM38, ZNF286B, CAMK2B, MAS1, SYCP3, CCL16, FAM184B, PSD4, GPR157, ONECUT2, HNRNPA1P40, PCNX2, CCNL1, GAN, DPP9
